Organism: Sus scrofa
Source: Gene Ontology annotations
Aspect: biological process
Evidence codes: IBA biological aspect of ancestor; IEA electronic annotation

Genes annotated directly: involved in, IBA (11):
- ABITRAM (actin binding transcription modulator)
- FCHSD2 (FCH and double SH3 domains 2)
- ARHGAP28 (Rho GTPase activating protein 28)
- RSL1D1 (ribosomal L1 domain containing 1)
- DBNL (drebrin like)
- A0A287AXW5
- CTTN (cortactin)
- COTL1 (coactosin like F-actin binding protein 1)
- LOC102159063 (profilin-2-like)
- PFN2 (profilin 2)
- PFN1 (profilin 1)

Genes annotated directly: involved in, IEA (12):
- LATS1 (large tumor suppressor kinase 1)
- CYRIB (CYFIP related Rac1 interactor B)
- PAK3 (p21 (RAC1) activated kinase 3)
- RASA1 (RAS p21 protein activator 1)
- GBA2 (glucosylceramidase beta 2)
- BAIAP2L1 (BAR/IMD domain containing adaptor protein 2 like 1)
- CYFIP1 (cytoplasmic FMR1 interacting protein 1)
- ARPC5L (actin related protein 2/3 complex subunit 5 like)
- ARPC5 (actin related protein 2/3 complex subunit 5)
- ESAM (endothelial cell adhesion molecule)
- CYRIA (CYFIP related Rac1 interactor A)
- CYFIP2 (cytoplasmic FMR1 interacting protein 2)

Genes annotated directly: involved in, IBA; IEA (5):
ARHGAP18 FCHSD1 HAX1 HCLS1 PLEKHG2

Further genes annotated to more specific terms (63):
ADD1, ADD2, ALOX15, ARF6, ARFGEF1, AVIL, BAG4, BAIAP2L2, C1H15orf62, CAPG, CAPZA1, CAPZA2, CAPZA3, CAPZB, CARMIL1, CCL11, CCL26, CDC42EP1, CDC42EP2, CDC42EP3, CDC42EP4, CDC42EP5, CRACD, CSF3, EPS8,
EVL, FER, FLII, FRMD4B, GSN, HIP1R, KANK1, KANK2, KANK3, KANK4, LMOD1, LMOD2, MTPN, NCK1, NCK2, NCKAP1, PRKCE, PTK2B, RHOA, SCIN, SLIT2, SNX9, SPTB, SPTBN1, SPTBN2,
SSH1, SSH2, SSH3, SVIL, TMOD1, TMOD2, TMOD3, TMOD4, TWF1, TWF2, VASP, VIL1, VILL

GO term: regulation of actin filament polymerization
Any process that modulates the frequency, rate or extent of the assembly of actin filaments by the addition of actin monomers to a filament.
Identifier: GO:0030833
Synonyms: regulation of actin polymerization
Parent terms: is a regulation of actin polymerization or depolymerization; is a regulation of protein polymerization
Regulates: regulates actin filament polymerization
Child terms with annotated genes: negative regulation of actin filament polymerization (37); positive regulation of actin filament polymerization (31); regulation of barbed-end actin filament capping (3)
